Disease: Childhood Malignant Peripheral Nerve Sheath Tumor
Species: Homo sapiens
Database: DisGeNET, all sources
UMLS: C0279987
Class: Neoplastic Process

Score 0.3 or more (1):
- NF1 (neurofibromin 1)

Score below 0.1, mostly text-mined (61):
- TP53 (tumor protein p53)
- CCND1 (cyclin D1)
- CTNNB1 (catenin beta 1)
- EGFR (epidermal growth factor receptor)
- FN1 (fibronectin 1)
- HGF (hepatocyte growth factor)
- HIF1A (hypoxia inducible factor 1 subunit alpha)
- TLE1 (TLE family member 1, transcriptional corepressor)
- ACVRL1 (activin A receptor like type 1)
- AKT1 (AKT serine/threonine kinase 1)
- BCAT1 (branched chain amino acid transaminase 1)
- BRAF (B-Raf proto-oncogene, serine/threonine kinase)
- BUB1B (BUB1 mitotic checkpoint serine/threonine kinase B)
- CD44 (CD44 molecule (IN blood group))
- CDK4 (cyclin dependent kinase 4)
- CHD4 (chromodomain helicase DNA binding protein 4)
- CRABP2 (cellular retinoic acid binding protein 2)
- CTAG1B (cancer/testis antigen 1B)
- DDIT3 (DNA damage inducible transcript 3)
- EFNA3 (ephrin A3)
- EPHB2 (EPH receptor B2)
- ERBB4 (erb-b2 receptor tyrosine kinase 4)
- EYA4 (EYA transcriptional coactivator and phosphatase 4)
- EWSR1 (EWS RNA binding protein 1)
- EZH2 (enhancer of zeste 2 polycomb repressive complex 2 subunit)
- FOXM1 (forkhead box M1)
- MTOR (mechanistic target of rapamycin kinase)
- NRG1 (neuregulin 1)
- IGF1R (insulin like growth factor 1 receptor)
- IL1R1 (interleukin 1 receptor type 1)
- KPNB1 (karyopherin subunit beta 1)
- MDK (midkine)
- MDM2 (MDM2 proto-oncogene)
- MET (MET proto-oncogene, receptor tyrosine kinase)
- MUC4 (mucin 4, cell surface associated)
- MYCN (MYCN proto-oncogene, bHLH transcription factor)
- PAX3 (paired box 3)
- PDGFRA (platelet derived growth factor receptor alpha)
- PF4 (platelet factor 4)
- MAPK1 (mitogen-activated protein kinase 1)
- S100A1 (S100 calcium binding protein A1)
- S100B (S100 calcium binding protein B)
- SLPI (secretory leukocyte peptidase inhibitor)
- SOX9 (SRY-box transcription factor 9)
- SOX10 (SRY-box transcription factor 10)
- SPP1 (secreted phosphoprotein 1)
- SS18 (SS18 subunit of BAF chromatin remodeling complex)
- AURKA (aurora kinase A)
- SYT1 (synaptotagmin 1)
- TYK2 (tyrosine kinase 2)
- VEZF1 (vascular endothelial zinc finger 1)
- PAX8 (paired box 8)
- HMGA2 (high mobility group AT-hook 2)
- COIL (coilin)
- BAP1 (BRCA1 associated deubiquitinase 1)
- CCN5 (cellular communication network factor 5)
- CHSY1 (chondroitin sulfate synthase 1)
- SMUG1 (single-strand-selective monofunctional uracil-DNA glycosylase 1)
- WDR48 (WD repeat domain 48)
- CTAG1A (cancer/testis antigen 1A)
- MIR30A (microRNA 30a)
